Organism: Homo sapiens
Source: Enrichr library UK Biobank GWAS v1
Set type: genes mapped to variants associated with a trait
Resource: https://www.ukbiobank.ac.uk/tag/gwas/

Genes (127):
- A2M (alpha-2-macroglobulin)
- ACO2 (aconitase 2)
- ACP1 (acid phosphatase 1)
- ACVR2A (activin A receptor type 2A)
- ADAM11 (ADAM metallopeptidase domain 11)
- ADAMTS9 (ADAM metallopeptidase with thrombospondin type 1 motif 9)
- ADAMTSL1 (ADAMTS like 1)
- AKAP6 (A-kinase anchoring protein 6)
- ANXA1 (annexin A1)
- API5 (apoptosis inhibitor 5)
- ARHGAP21 (Rho GTPase activating protein 21)
- BARHL2 (BarH like homeobox 2)
- BICC1 (BicC family RNA binding protein 1)
- BMP2 (bone morphogenetic protein 2)
- BMP3 (bone morphogenetic protein 3)
- BMP4 (bone morphogenetic protein 4)
- BRWD1 (bromodomain and WD repeat domain containing 1)
- BTN2A1 (butyrophilin subfamily 2 member A1)
- C14orf39 (chromosome 14 open reading frame 39)
- CADM2 (cell adhesion molecule 2)
- CARMIL1 (capping protein regulator and myosin 1 linker 1)
- CD14 (CD14 molecule)
- CD55 (CD55 molecule (Cromer blood group))
- CDKN3 (cyclin dependent kinase inhibitor 3)
- CDRT15 (CMT1A duplicated region transcript 15)
- CETN3 (centrin 3)
- CFAP299 (cilia and flagella associated protein 299)
- CNTNAP5 (contactin associated protein family member 5)
- COL10A1 (collagen type X alpha 1 chain)
- CTNNB1 (catenin beta 1)
- CXCR5 (C-X-C motif chemokine receptor 5)
- DAB1 (DAB adaptor protein 1)
- DAGLA (diacylglycerol lipase alpha)
- DAXX (death domain associated protein)
- DCDC1 (doublecortin domain containing 1)
- DCN (decorin)
- DDX5 (DEAD-box helicase 5)
- DLG2 (discs large MAGUK scaffold protein 2)
- DOCK9 (dedicator of cytokinesis 9)
- DSCAM (DS cell adhesion molecule)
- DSCAML1 (DS cell adhesion molecule like 1)
- DYNC2I1 (dynein 2 intermediate chain 1)
- ERCC8 (ERCC excision repair 8, CSA ubiquitin ligase complex subunit)
- FLOT1 (flotillin 1)
- FLT1 (fms related receptor tyrosine kinase 1)
- FRMPD2 (FERM and PDZ domain containing 2)
- GGACT (gamma-glutamylamine cyclotransferase)
- GJD2 (gap junction protein delta 2)
- GPD2 (glycerol-3-phosphate dehydrogenase 2)
- GPR25 (G protein-coupled receptor 25)
- GRAMD1B (GRAM domain containing 1B)
- GRIA4 (glutamate ionotropic receptor AMPA type subunit 4)
- GRIN2A (glutamate ionotropic receptor NMDA type subunit 2A)
- GXYLT1 (glucoside xylosyltransferase 1)
- H2BC11 (H2B clustered histone 11)
- H2BC13 (H2B clustered histone 13)
- HHLA2 (HHLA2 member of B7 family)
- HIVEP3 (HIVEP zinc finger 3)
- HLA-A (major histocompatibility complex, class I, A)
- HLA-B (major histocompatibility complex, class I, B)
- HMGN1 (high mobility group nucleosome binding domain 1)
- IFT57 (intraflagellar transport 57)
- KCNA4 (potassium voltage-gated channel subfamily A member 4)
- KCNMA1 (potassium calcium-activated channel subfamily M alpha 1)
- KCNQ5 (potassium voltage-gated channel subfamily Q member 5)
- KIRREL1 (kirre like nephrin family adhesion molecule 1)
- L3MBTL4 (L3MBTL histone methyl-lysine binding protein 4)
- LAMA2 (laminin subunit alpha 2)
- LAMB2 (laminin subunit beta 2)
- LMCD1 (LIM and cysteine rich domains 1)
- LRIT2 (leucine rich repeat, Ig-like and transmembrane domains 2)
- LRMDA (leucine rich melanocyte differentiation associated)
- LRRC4C (leucine rich repeat containing 4C)
- MAGI2 (membrane associated guanylate kinase, WW and PDZ domain containing 2)
- MEF2C (myocyte enhancer factor 2C)
- METAP1D (methionyl aminopeptidase type 1D, mitochondrial)
- MFHAS1 (multifunctional ROCO family signaling regulator 1)
- MYO5B (myosin VB)
- NR5A2 (nuclear receptor subfamily 5 group A member 2)
- NRIP1 (nuclear receptor interacting protein 1)
- OCA2 (OCA2 melanosomal transmembrane protein)
- OR14J1 (olfactory receptor family 14 subfamily J member 1)
- PAX6 (paired box 6)
- PBX1 (PBX homeobox 1)
- PCDHB4 (protocadherin beta 4)
- PDE11A (phosphodiesterase 11A)
- PINX1 (PIN2 (TERF1) interacting telomerase inhibitor 1)
- POU3F2 (POU class 3 homeobox 2)
- POU6F2 (POU class 6 homeobox 2)
- PPARA (peroxisome proliferator activated receptor alpha)
- PPP4R2 (protein phosphatase 4 regulatory subunit 2)
- PRDM13 (PR/SET domain 13)
- PRL (prolactin)
- PRSS56 (serine protease 56)
- RBFOX1 (RNA binding fox-1 homolog 1)
- RCBTB1 (RCC1 and BTB domain containing protein 1)
- RGR (retinal G protein coupled receptor)
- RORB (RAR related orphan receptor B)
- SATB1 (SATB homeobox 1)
- SCAND3 (SCAN domain containing 3)
- SGCZ (sarcoglycan zeta)
- SIX3 (SIX homeobox 3)
- SLC14A2 (solute carrier family 14 member 2)
- SLC45A2 (solute carrier family 45 member 2)
- SLC7A3 (solute carrier family 7 member 3)
- SLITRK6 (SLIT and NTRK like family member 6)
- SNTB1 (syntrophin beta 1)
- SPAG4 (sperm associated antigen 4)
- TFAP2D (transcription factor AP-2 delta)
- THRB (thyroid hormone receptor beta)
- TMC1 (transmembrane channel like 1)
- TMEM114 (transmembrane protein 114)
- TNKS (tankyrase)
- TOX (thymocyte selection associated high mobility group box)
- TRIB2 (tribbles pseudokinase 2)
- TRIM38 (tripartite motif containing 38)
- TSPAN10 (tetraspanin 10)
- UBE2I (ubiquitin conjugating enzyme E2 I)
- VAV3 (vav guanine nucleotide exchange factor 3)
- VIPR2 (vasoactive intestinal peptide receptor 2)
- ZEB2 (zinc finger E-box binding homeobox 2)
- ZIC2 (Zic family zinc finger 2)
- ZMAT4 (zinc finger matrin-type 4)
- ZNF165 (zinc finger protein 165)
- ZNF184 (zinc finger protein 184)
- ZNF281 (zinc finger protein 281)
- ZNF547 (zinc finger protein 547)

Gene set: Age started wearing glasses/contact lenses 2217 raw
